# positive regulation of immune response to tumor cell

Organism: Gallus gallus
Source: Gene Ontology annotations
Aspect: biological process
Evidence codes: IBA biological aspect of ancestor

Any process that activates or increases the frequency, rate, or extent of an immune response to tumor cell.

Genes annotated directly (1):
- HRG (histidine rich glycoprotein): involved in, IBA

Further genes annotated to more specific terms (7):
YWHAG, IL12B, KLHL22, FBXO38, HSPD1, CRTAM, IL12A

Identifier: GO:0002839
Synonyms: positive regulation of immune response to tumour cell; up regulation of immune response to tumor cell; up-regulation of immune response to tumor cell; upregulation of immune response to tumor cell
Parent terms: is a positive regulation of response to tumor cell; is a regulation of immune response to tumor cell; is a positive regulation of immune response
Regulates: positively regulates immune response to tumor cell
Child terms with annotated genes: positive regulation of T cell mediated immune response to tumor cell (4); positive regulation of natural killer cell mediated immune response to tumor cell (3)
